Organism: Bos taurus
Source: Gene Ontology annotations
Aspect: biological process
Evidence codes: IBA biological aspect of ancestor; IEA electronic annotation; ISS sequence or structural similarity

Genes annotated directly (6):
- RHOA (ras homolog family member A): involved in, ISS; IBA; IEA
- ASAP3 (ArfGAP with SH3 domain, ankyrin repeat and PH domain 3): involved in, IEA; IBA
- S1PR1 (sphingosine-1-phosphate receptor 1): involved in, ISS; IEA
- SACK1D (scaffolding CK1 anchoring protein D): involved in, ISS; IEA
- PODXL (podocalyxin like): involved in, IEA; IBA
- OCIAD2 (OCIA domain containing 2): involved in, ISS; IEA

Genes annotated directly: involved in, IBA (67):
APC, ARPC5L, CARMIL3, CD151, CD248, CDH1, CDH10, CDH12, CDH13, CDH15, CDH18, CDH2, CDH20, CDH24, CDH3, CDH4, CDH5, CDH6, CDH7, CDHR1, CORO1A, CORO7, CRK, CTNNA1, CTNNA3,
DOCK1, DSC1, FLT3, FMNL2, FSCN2, GPC1, GPC2, GPC4, ITGB1, ITGB3, ITGB4, ITGB5, ITGB6, ITGB8, ITGBL1, LAMB1, LAMB2, LAMB3, LAMB4, MEGF9, MERTK, MNMIP1, MST1R, NDEL1, NEDD9,
PAK1, PAK2, PAK3, PDGFRA, PIK3C2A, PIK3C2B, PIK3CA, PIK3CB, PIK3CD, RHOC, RHOD, RHOF, SYDE1, SYDE2, TYRO3, VAV1, WWC2

Genes annotated directly: involved in, IBA; IEA (6):
ARPC5 WWC1 DCHS1 SCRIB CORO1B KIT

Genes annotated directly: involved in, IEA (59):
ADAMTS12 ADGRG1 ARHGAP35 ATN1 BCAR1 CCDC88A CD44 CDC42BPB CEP85 COL5A1 CUL3 CXCL17 CXCR4 DOCK5 EMILIN1 EPHB1 EPHB3 FGFR4 FLT1 FMNL3 FOXC1 GAS6 GPC6 HBEGF IL12B
IQGAP1 ITGB1BP1 JUP KNSTRN L1CAM LAMA5 LAMC1 LIMA1 LOC618377 MAS1 MDK MISP MMP2 MMP9 MYO18A NANOS1 NARS1 OR51E2 PDGFRB PDPK1 PEAK1 PHLDB2 PLCG1 PPP1R9B PRICKLE1
PTK6 RAB1A RAC1 SH3BP1 SIX2 THBS1 TMIGD1 TNFAIP1 USP45

Genes annotated directly: involved in, IEA; ISS (4):
KCTD13 RHBDF1 SPDL1 TMEM18

Genes annotated directly: involved in, ISS (11):
CD63 CDK5 ENPEP IGFBP6 MMP14 PHB2 PRSS37 PTPRF SPEF1 TGFB2 USP33

Further genes annotated to more specific terms (297):
CXCR3, JAM2, CXCL8, PPIA, CCL17, NRP1, MIA3, LOC112442293, CXCL10, PLXNB3, MSMP, SEMA3C, LOC616364, PLCB2, CDK5R1, ITGA3, EFNB2, DEFB10, CXCL14, ANXA1, SELP, TBX21, ITGAL, LGALS8, NRP2,
FNDC1, LRRK2, P80343, AMOTL1, PLAT, LRG1, LOC132344086, GJA1, SUN2, TESK1, SYK, HOXB9, ACKR4, FSTL1, EMP2, MSTN, EDNRA, DPP4, LOXL2, SCG2, SMAD3, CHGA, IL17RC, PODXL2, ACKR2,
EDN2, FUT4, S100A9, CCRL2, TUBA1A, WDR1, CRB2, CCL1, PTN, CCL2, GPR25, PLXNA3, ARRB2, GNAI1, SRP54, RAPGEF2, TREM1, CCR7, TTBK2, CCR5, SBDS, DEFB2, XCR1, CXCL12, DIXDC1,
UMOD, G3MXI5, ADGRL3, PIK3R3, CX3CR1, SLC12A2, TRIM46, F2RL1, LOC100297044, CCL28, AKT1, DDIT4, SRGAP2, JAGN1, MEGF10, CCL20, GPR15, PIKFYVE, ABI2, ITGB2, GATA3, MYH9, TRPM4, ARHGEF16, DEFB3,
A0AAF6YUG4, RELN, NTRK2, SEMA3A, ICAM1, LOC100296670, LAP, ALOX5, FLRT3, MMRN2, NEO1, CCL16, NOTCH1, LOC112444617, CEP85L, SH3RF1, CCL24, EHD4, POMGNT2, ROCK1, CXCL5, LOC786350, GPM6A, CXCL16, CCK,
WNK1, GP2, S100A8, CCR6, DEFB5, LOC529196, SLIT2, PHACTR4, PECAM1, POPDC1, CCL3, SOX1, HMGB1, ANKS1A, CXCL11, IRAK4, PLXNA1, SEPTIN14, LEF1, ELMO2, FAT2, S100A7, CCR8, CCL8, EPS8,
MMP12, CCL4, JAML, ITGA7, MEST, AAMP, FUT7, SIX3, KANK2, DEFB13, DAB2IP, CCL14, EDN1, CXCL3, ADD2, DEFB6, PKN1, LOC789175, MDGA1, VANGL2, FAP, CCL27, O18815, ELP3, CCL5,
XCL1, LOC112444619, SOX8, DEFB4A, ELMO3, CCL22, HTR6, CXCL9, GPLD1, DEFB7, SELE, HTR2B, CCL21, NDNF, CD9, ACVRL1, MEGF8, CCL25, KANK1, A0A3Q1LIK8, CYP7B1, GREM1, CCL11, PPBP, A0AAA9S2L4,
ASTN1, ACVR1, TNFSF11, SRF, F11R, LRP12, ASTN2, RTN4, GRO1, FER, TUBB2B, A0A3Q1M0J5, TNS1, PRKCD, ADAM17, PIP5K1A, XCL2, CCL19, PKN3, EFHC1, ABL1, PHOX2B, A0A3Q1ME63, DOCK4, PTP4A3,
EBD, CXCL2, NDRG4, AGTR1, DPEP1, ICAM3, LOC508666, KIAA0319L, S100A12, PAFAH1B1, CXCR1, FERMT1, TRPM2, AMOT, VEGFA, DCX, SMAD2, TCP11L2, AMOTL2, NOTCH3, GCNT1, DEFB12, CCR3, NDE1, SELL,
PTPRC, KIAA0319, PLXND1, GPR183, PPIB, PLET1, ITGB7, FOXJ1, PRTN3, CCL26, HMGB2, EPHA8, TAP, CX3CL1, FOXB1, MSN, CXADR, GPR15LG, CXCL13, DCDC2, ITGA5, HGF, KRT2, MBOAT7, LOC504773,
FAT3, PF4, MESP1, ITGA11, IL17A, ITGA4, PML, DDR1, EDNRB, CXCR5, CLEC14A, CD99, SOX10, S100A2, PTPRO, FGF2, FN1, SEMA3E, TOR1A, DEFB1, RAB13, DCC

GO term: cell migration
The controlled self-propelled movement of a cell from one site to a destination guided by molecular cues.
Identifier: GO:0016477
Parent terms: is a cell motility
Child terms with annotated genes: ameboidal-type cell migration (36); neuron migration (42); substrate-dependent cell migration (5); glial cell migration (12); primordial germ cell migration (1); muscle cell migration (10); cell migration in hindbrain (1); hypothalamus cell migration (5); forebrain cell migration (16); cell migration involved in vasculogenesis (1); hematopoietic stem cell migration (1); cell migration involved in kidney development (1); endothelial cell migration (33); wound healing, spreading of cells (14); leukocyte migration (101); cell chemotaxis (140); cell migration involved in heart development (8); neuroblast migration (1); skeletal muscle satellite cell migration (2); anterior visceral endoderm cell migration (1)
